STE12 (homeodomain family transcription factor STE12)
Saccharomyces cerevisiae, TFLink, small- and large-scale evidence

Targets (3013):
STR3, IES6, PRP11, SNA2, DRN1, ARO10, PST1, GTB1, ATG38, DIS3, NCE102, FUN30, ECI1, SCW11, HSL1, MAM1, UBP13, NOP12, TRS85, REV7, MEC3, COA4, CLB2, PHO81, IMA1,
TY1A-MR1, GAL11, ACO2, MRH4, PAH1, VPS35, LSM3, VAM3, EIS1, DSF2, GAT3, FET4, ARF3, VAB2, EXG2, URA8, SGT2, POP8, NUP192, AGC1, ESS1, MNT4, ADK2, COX10, CPR2,
WHI4, NCE103, NUP100, TRX2, PIH1, CDC19, PEX34, FRE3, CLF1, RPL5, TEL2, ARG8, SCS3, BUD5, ZAP1, ALR2, UGA3, ANB1, FIN1, ECM31, KAP104, RRT2, GAC1, YCF1, GEA2,
MBP1, GNP1, NUP188, HRT3, KES1, AIM26, IGD1, SHO1, CHS2, INM1, PDR11, SER3, ECM29, THI72, PDR12, RTS2, HKR1, BNS1, CMP2, PMT7, MCD4, CIT2, PTH1, INO4, GDH1,
GPX1, TOS2, NEM1, PGS1, GTO1, ATP2, SRL3, SAE2, PUS9, SPI1, VPS69, SPP1, MDJ1, MGS1, HSE1, YRM1, ECM13, PDR10, RRI2, PLB2, PEX5, CAB3, HHT1, RRT1, YAP5,
PPG1, TPO2, SLD2, XBP1, SPO77, AUA1, MRX7, RRN3, RRT15, COX17, SEC23, MMF1, ATO3, PAN3, YKT6, SPT6, RAD14, CHS1, AAC3, ALD6, MAL13, ARR1, THI73, IRC4, SPO1,
GUA1, VAC17, SPO23, APC11, CCT8, SAC1, TMA46, ERG5, SEF1, CUS1, STU2, PEX22, ERS1, CCL1, IDI1, GDH3, DBR1, RAP1, PRY2, RPS31, BUD6, APM1, CCR4, SNX4, HCM1,
STE14, HTB2, LCB4, YML6, UTP22, CIN8, ERT1, WSC2, NDT80, RPB11, GCN3, ERD2, BIO3, URN1, RSB1, FLC2, RNA15, WSC3, STE2, TOM71, DFR1, SSP120, DSF1, ABP1, RTT105,
GID8, PRI2, RAD28, YHI9, CBT1, TRE1, ALD4, DID4, PPH21, NAT3, ECM38, SAT4, DSE4, SFB2, PAU2, MEF2, PDI1, TRF5, TYW3, PIN3, MAM3, DSD1, AVO1, GTT1, NBP2,
WBP1, ECM34, YKU80, RGT2, ENV7, PIG2, CGR1, COG8, RIM8, DRE2, ALG2, CSE4, BNA5, TOA1, TDA2, NSI1, SLA2, PEX1, PET9, POL3, CIN2, HXT5, RPS12, ETP1, SRD1,
BNI1, DOC1, FRE1, ACP1, HIS1, ATG19, PAU14, STB5, ULP1, SWI4, ACH1, PIG1, RPL19A, TY2B-DR3, RRT8, YPS5, FAS2, HIP1, DED81, RPL8A, FMO1, FAA3, UBR1, YKE2, ECM30,
AIM14, QDR2, ALT2, GLY1, IPK1, HMI1, MNR2, VPS51, CDC39, SDS24, LOA1, COA6, GLO4, XRS2, ILV6, RKM1, GPD1, MAK10, POL30, MID2, PCS60, DLD2, BUD19, UIP5, MZM1,
MRX10, QCR9, RPL31B, TY1A-PR2, TFB2, SYG1, UFE1, AST1, AIM20, MNL1, MRPL44, VMA8, RPS14A, FUS2, HXT7, PEA2, RFC3, MRH1, OYE2, HEM3, TRK1, HEM13, RGI2, ECM3, GEX1,
RCL1, INP51, DDR2, YSY6, RNR3, SPA2, PKP1, RSC2, FIG4, CTK3, BCS1, PGM2, SGO1, KDX1, RSF2, MRP13, HXT6, STL1, INP1, MTG2, VBA2, ARG1, YOP1, RRT7, GAS5,
DOA4, LSB3, PLM2, RHO5, CLN1, SWM2, DON1, SLX5, SIR1, PAP2, IXR1, MIG2, COG6, AFG2, VPS53, EEB1, ASF1, HOS1, PRE7, PAU24, HRD1, FLO10, NDJ1, LOT6, ERG1,
MRPL36, GEP3, MNP1, PUS6, GMC1, MPS3, MCM2, SMC6, URC2, ARL1, CDC26, RIM15, SPP381, LDB7, CWH41, CYC7, PYK2, LSB1, KNS1, TCB2, TIF3, PFK2, MTD1, ARL3, RPS6B,
FYV10, SNZ3, POL31, YSH1, FKS3, AZF1, ROM1, SPS4, HUA2, RRT14, ERO1, DUN1, BMH1, DOG2, POL1, ESL2, PBS2, HSP26, HIT1, SEC1, STU1, HEH2, FMP16, AIM4, ADE1,
THP2, ARG80, POT1, TIF5, TIR2, IDS2, PBA1, PLP1, TAF12, ATP23, PRP46, RIM21, FBP26, PLB3, AIM32, YIM2, SHU2, PIF1, GLO1, TOF1, SMY1, FRE5, URA3, PAU20, QNS1,
CDC45, HYM1, LRP1, TEF1, TGL2, CSI2, RKM3, VPS41, ATG20, ARP7, NAR1, PPT1, ORT1, BIK1, ZRT2, RPC34, PZF1, SPS1, PPN1, RPL29, SRO77, MFB1, AGP2, FZF1, NUP2,
MRS6, ARA2, CDC5, APC2, PDR17, NPP2, SNQ2, FCY21, EST1, BMT5, RPS19A, RRT5, RPC25, RNH70, CAF40, ZDS2, APA1, CCW12, ATG23, FMP25, CMC1, RAD61, DEF1, MRPL50, PCC1,
TOS6, SLA1, MSH4, BUB3, RIM101, MPH1, RNH203, STE13, PDS5, TDA11, MRP17, LCB2, PCL5, PHO5, YRO2, MTO1, NOP14, MMS22, SHM1, RNR1, THP1, BRE2, HSH155, EMG1, CRG1,
ATG18, VID22, DDR48, MBR1, MSW1, PRP21, ORC5, WAR1, PAU23, KIC1, RAD5, PEP7, ART10, PRP19, TRM1, OYE3, KRE33, RPL30, AFR1, AIM18, UGO1, BDF2, KRS1, ADA2, MRS1,
TES1, PEX25, UBP16, ADK1, SRB6, GCD11, OMS1, CDC16, MIG3, TAF11, BER1, GUP2, SPR28, SNG1, ENA5, HNM1, SMA1, ENT4, SKT5, HLR1, APC1, LDB17, PUS2, RAM1, IOC3,
HST2, GPX2, SND3, CCH1, SUT2, RSM22, AAD16, AQR1, PMA1, ISU2, HAP4, SEC14, HSH49, PUG1, PIL1, VPS45, AGP1, COG3, FMP30, NUP57, RPL12A, STE6, MIX23, CHS5, MTQ2,
TRM12, ADE5, SIR4, EXO70, CSR1, GPT2, MUP3, LYS14, GIP2, EGD1, MIC10, RGD2, MND1, NUC1, FPR4, ERG10, PFA5, PSA1, NCS6, AAD4, GIC2, PRM1, TDA3, TMA108, BNA2,
BUD27, TRM10, STH1, FAA4, EXO84, TY1B-LR1, SET2, PCT1, SHE3, CDC40, DPB2, RPL12B, ALP1, IME2, LSM7, SAP155, HES1, RPP1A, GPM1, HEM25, NPR3, SAE3, TAD3, DIA3, CTR1,
RIM20, OAR1, SSA3, SPO73, TFA1, MSA1, GCN4, RPS21B, RTC3, ECM4, TAT1, SLY1, LDB16, MTC1, DIT1, YCT1, GCG1, SWI3, PAU9, IRA1, DIF1, KKQ8, NMD2, ECM5, MSS11,
HBN1, VAM10, MET30, TY5B, NDE1, YEF1, SAM50, SFB3, CST6, SPS100, YAP1801, AVT6, SSA2, RRP3, HAS1, UAF30, ATP10, RMD9, LSC2, IVY1, PKH1, SPO13, ADH7, PUF3, RMI1,
SOV1, RPS0B, OPY2, ROD1, COX16, KAE1, AUS1, VAM7, TDA6, PHO4, TLD1, CUP1-2, SIZ1, RTT107, MLF3, PRM8, FRE4, AIM46, HSV2, DIP5, PMS1, SPR3, PAU7, CAP1, ADE12,
LSM12, RAD16, RPS9B, COX13, RRN5, GIT1, TKL2, YSW1, SPO71, ERP2, YAP1, FMT1, STT3, HSP42, RAX2, SNF12, GAL10, CAT2, EFB1, COX4, ORC1, RPL37A, GND1, YPS3, TDH1,
VPS16, MRPL11, BAR1, HEL1, BYE1, SSK22, MRPL3, BSC5, MID1, ARP6, SPT4, RPL13B, HEM2, SNZ2, PRP38, SSN3, SAM3, PCK1, MSS2, IAH1, UBP5, PRP42, PBP4, IML1, SEC7,
RPS20, RFS1, LRS4, ALG1, ASG7, VOA1, CTF13, DCN1, PEX30, CLN2, SPC105, SYC1, SSQ1, JJJ1, DDC1, RRN6, COG2, AIF1, VPS38, VTH1, SMK1, LEU4, YME1, UFD4, DDI2,
SGV1, ECM22, ECM21, VPH2, PDR1, PML39, PKP2, ATG39, MAK11, HMRA2, ACB1, GEM1, ACO1, PRB1, AKL1, HOG1, RHO1, HMLALPHA2, PUT4, DFG16, RAD4, KSH1, RAD26, CTS2, CTR2,
HSP150, PIC2, MCM7, LOT5, PMA2, BIT61, ATG4, PNS1, UBX7, RRN11, BUD26, NTH2, MPC54, BUD25, SRN2, SLH1, BST1, SVL3, TEF4, RPL42B, SOP4, AMS1, SEN34, BCK1, INP53,
RPL32, MSL1, CAB1, PET117, TY2A-DR3, LSM5, SNA3, MRS2, TFB3, SVS1, PAU18, MTH1, SDH6, SIM1, HOS2, ELP2, FYV4, SPT8, CFD1, TPI1, MSN1, UBX5, FCY2, DAK2, OSW2,
BIG1, FLO1, DBF20, EPL1, SKY1, NOP4, SEO1, SPT3, RAD59, LGE1, UPS2, VIP1, TY1B-ER2, HTA1, TIR3, ERG4, MCX1, SAM4, MSB4, CCZ1, FAB1, BUD32, RDS2, SOM1, NUP82,
QCR6, AAD10, VHS1, MF(ALPHA)2, NUP116, THI74, CAD1, NSE4, SER33, SNZ1, IBD2, SLO1, SFG1, ADH2, ALG13, PRM10, RPL15B, PTR2, ERG3, AAD15, SSP2, AIM3, HAC1, IOC2, TDH2,
EKI1, FRM2, ATP1, RNR4, FRK1, UBA2, LAM6, PEX7, GEA1, SEI1, TPO1, RPL19B, LEU3, LDS2, BPL1, HNT2, TFC1, CDS1, DTD1, RPS4B, FYV5, NOP56, TIP1, RPL7A, TY4B-J,
COS10, SST2, SEC17, ELG1, SPT2, VPS15, TY1A-A, MEI5, DCI1, ESBP6, RCN2, SYO1, TY5A, DAL5, MAS2, HSC82, TUB2, URA1, SRB5, CEF1, PPE1, SMC1, ERC1, ASR1, MAC1,
PET18, YEH2, HSP31, GAL1, SAG1, SLM2, YAT1, RMD1, RPS4A, SEA4, NHA1, YSR3, ATG7, KIN1, TOM1, IMG1, SUC2, SDH8, ATP7, SUA5, SPT20, ASG1, SEC10, SER2, ABF1,
YKU70, CRM1, TWF1, ARG7, COR1, SWI5, SLM3, THI20, FLO9, RPL11A, ZUO1, RSC30, CAX4, IMA5, HMX1, RRT6, CWC2, NFT1, RRP46, RRN7, DRS2, RAV1, YIA6, BTT1, VMA22,
FSH2, THP3, FMP41, SWP82, AIM44, ILV5, HIS5, ATP12, SCP160, BAT2, SDH1, TUB4, SSL1, EDE1, MTC2, ITC1, DIB1, VTC4, SNU71, RGM1, RPL2B, SWH1, SLN1, ELO1, YPT53,
ROT2, COQ5, FLO8, PIB1, GYP7, QRI5, HEM1, RIF1, TPM1, VPS13, MDM34, SCD5, ZEO1, YSP2, MIS1, CRH1, TY1A-ER1, RAD51, HSP32, RPL3, VBA3, PDC6, MSR1, SLI1, RAM2,
LCL1, HXT12, GPP1, ADR1, SKG1, GCN1, NMA1, PHM8, IFH1, CSH1, MIM1, IMD1, GPA2, IRC10, REC107, UTR5, BPH1, BAS1, AIR1, BFA1, RPN4, CLB6, ERG8, CQD2, RNH202,
TDA1, APD1, HAA1, YIG1, SNT309, TMC1, RPS22B, KSS1, MSB3, PCH2, SRO7, ECM10, FMP42, RUD3, RPL14B, NDL1, MCH5, LCL2, REV3, USB1, PKC1, MSS4, ULI1, MCT1, SDH2,
UTR2, FAR7, SKM1, OSW1, MRX6, SLX4, MTC7, PRY1, EFM2, NAP1, LSM2, CTT1, HRP1, MED7, BET4, COS6, SKI7, LTE1, SEC59, EGT2, MST27, HSP33, NPR1, RPS14B, SAC3,
PNC1, RPS7B, SOK2, BNR1, MET28, INO2, ADH3, ELO3, TUB1, FKH2, THI22, RPL11B, MLP2, RPS10B, GCR2, PIS1, MSA2, RIB1, BIO2, MRPL16, KEG1, PPR1, MDR1, MSE1, MRPL20,
TRX1, SAS10, SGA1, SOH1, TIP41, RPS8B, RPL38, EFM5, CDC20, ORM2, PRR1, BMH2, SSF2, OCA5, SIP18, SKG3, PCL9, SBH2, GGA1, PHO12, IRE1, PIR3, ATG14, SLM5, MNN4,
SMA2, KIN4, BRN1, SPS22, POL4, SBE22, OLE1, ADP1, MMM1, ERV1, LSB5, ARN1, HXT13, PCL7, VMA21, HSM3, VPS65, PAU5, AMD1, DPH5, IRC8, GLE2, RME1, APT2, SEM1,
GAL7, GLC7, CHS7, PAU12, UBP3, PRK1, OCH1, NNF2, TOF2, IDH1, PES4, YAK1, RDI1, HAL1, OAC1, MRP4, SMP1, MTR2, PHM6, PBI2, RGR1, DED1, GPI19, CIC1, MON2,
CHO1, PCD1, SLU7, RKI1, SND1, SNU114, PTK1, POG1, VHS3, PDH1, FOX2, RIB2, SML1, PRM2, JJJ2, BAP2, CRR1, LEU2, GLN1, IMA2, UBC4, SSO2, DAK1, SPG4, ELP6,
TCA17, CLP1, PEX19, MKK2, SIT4, SRM1, RML2, PAU6, PIK1, PYC1, PCA1, COQ4, USO1, TPS3, ANP1, DAD1, ETR1, SIP2, INP52, PDX1, KAR4, ASC1, RRP15, TY2B-OR2, AYR1,
FUN19, MRPL49, FRS2, RDS1, GLK1, VPS73, TOS8, SAD1, ALF1, MPT5, CTR3, ALR1, KRE1, THI4, RTT103, RPL16A, DIG1, SPC2, RMT2, VMA4, HPR1, RPL43A, RPL4B, FHL1, MMS2,
ALG9, JIP3, LEU1, RSM23, FAR1, SWR1, STE20, CWP1, KSP1, SEC16, YSC84, ICP55, SAP1, UME6, PGU1, PAN1, GRE1, HEM12, ERJ5, RFC1, YLF2, HXK2, LHS1, RPL20A, MOB2,
DNF3, GCS1, HCA4, KRE29, MAL12, IRC7, HXT9, MRPL28, SYF1, FRT1, RCY1, SIL1, CUP1-1, GPA1, VBA1, EBS1, GAS1, PRM7, SUM1, TDA8, MEF1, ITT1, HCS1, TAM41, KGD1,
ADY3, MFA2, RSM7, PUS5, SIR2, ASP1, OGG1, HSP82, RAX1, PIN2, SPC25, CIK1, AIM9, ATG16, IRC15, PEX27, BOP3, MTM1, COS9, GDE1, COA2, GEX2, OSW7, ATG11, KIP1,
CAJ1, HXT15, ARG3, RIM4, MPH3, SSN8, SDT1, TMA17, ADE16, ULP2, FAR3, CDC34, TOP3, CTK1, FMP23, BPT1, PEX18, IPP1, STI1, DNL4, RGA2, SMC2, RUP1, VMR1, RPL7B,
RAD10, PRR2, MET12, PHO89, PRP5, LNP1, ILV2, ATG40, VAS1, PTA1, APE2, SPT21, RSM27, DSE1, MVB12, TIM13, CYC3, GTS1, TEA1, MUK1, FYV12, UBP15, PIR1, MET2, RMR1,
AMA1, DPB4, PRP9, MSB2, DSE2, RMD6, PMT6, YIH1, YPC1, PEX12, APP1, THG1, PDR8, UBX3, DSS1, KTR1, GIC1, GEP5, PXR1, BUD22, SSN2, CIN1, FUS3, SPO14, YHK8,
RPL15A, PGM1, VIK1, PRY3, RRD2, PEX28, TY1B-ER1, UBA3, MNE1, SPC97, SED4, MIX17, SPR1, WSC4, RTS1, RPL8B, SDC1, GAA1, PRM4, RNQ1, ETT1, CCA1, UIP3, SRS2, CUR1,
RHO4, ALD3, KAP120, TTI1, AFI1, NUP1, GDI1, SNO4, MPS1, GRX3, MTF2, ACC1, MIP6, SET4, YBP2, VID24, THS1, MHT1, SHG1, DAL2, NOP1, APS3, ECM9, RPL9A, MEH1,
NCB2, URB2, HMS2, ECM11, FCF1, YOX1, OSH2, MAL32, MNN9, TRS20, MRP49, PET111, AFG1, AHP1, PFS1, OCA1, SNC2, STE24, GAL2, TRM2, PDR5, HSP78, YFH1, CAB2, DBP7,
QCR2, TY1A-DR2, BOR1, ERG6, ERV25, BUD8, GEP7, VPS70, POX1, CHO2, SHH3, PCL6, AEP3, GTR2, CDC6, TIM9, AVL9, UGA4, AMN1, MCH1, SRL2, GMC2, ATX1, NIP100, NMD5,
IDH2, BET5, KAR5, PUN1, INO80, AHA1, RTP1, CUL3, CIT1, MPS2, FEN2, SPS18, MSS18, REE1, MF(ALPHA)1, RCN1, CTL1, NUP170, VPS33, AIM23, CDC42, HXT8, JIP4, DAD2, CNS1,
SSP1, GAL83, STP22, MAL11, MMP1, ROX1, SIC1, IDP3, STE7, HIS3, SIP5, SET3, RSR1, ATG32, HIM1, CAF130, YTP1, ISC10, BUD14, PEP5, RCK2, SKN1, ECM1, FRQ1, LRG1,
RTC1, GUD1, POF1, POP1, PLB1, INO1, NMD3, APJ1, AIR2, REF2, MRN1, MCM5, PPQ1, RPL26A, FRE6, JIP5, PTC2, PAU1, MNT3, SGN1, SMF3, MIT1, HUL4, NET1, RPL43B,
IBA57, MRL1, MTG1, SMI1, PEX32, NRP1, IMD4, FBA1, SSE2, PIM1, MOT3, CTF4, YET2, RPL23A, MPD2, REX4, LEE1, COX20, PDC2, ARB1, CFT1, GIP4, VHR2, RPR2, PAU17,
RMP1, IME1, RPC11, LDH1, DNA2, ISA1, DOT1, HDA3, MOH1, IRA2, ODC2, YAP1802, CPR4, EPT1, YHB1, RSM10, CFT2, ERG24, CRC1, ISU1, HOS3, UNG1, SOD1, BIM1, RAD55,
PRO2, CHL1, THI21, EST3, RGD1, TAF10, VTI1, MST1, NTC20, RAD30, PUF4, ESL1, GAL3, MSN2, RPL6A, BBP1, MRM2, POC4, MET6, AVT1, MTC4, NRM1, ZPR1, TCP1, ISW1,
MRE11, TAL1, MCM3, APL3, PCI8, SBE2, MLH2, NKP1, UBP8, BUD4, GCV1, BUD16, UPC2, AGA2, TY1A-DR5, MES1, ATP3, SFL1, JLP1, SCC2, FET3, STB3, UTP20, SOG2, MNL2,
AAT2, HXT4, SAC7, NUP60, GYP5, STP4, IES5, SLS1, HOP1, NIS1, SWE1, MRPL37, CCW22, ATG34, EHD3, CRZ1, RTC4, TY1B-GR2, FDH1, PET54, MCH4, CIR2, ICT1, TPK3, HXT3,
RSC4, ALD2, RPN1, SRP102, BUB2, SDL1, COS111, SWT21, AAH1, COG7, MCH2, CYC1, TY1B-A, HSP104, FMP27, CWC22, STM1, CLB1, PXL1, PEX4, SGM1, HXT2, STB1, ADH1, RAS2,
VHR1, KOG1, MRK1, RPI1, PMR1, CUP2, CIN5, RPM2, TIM10, CGI121, TRS130, SWM1, PSR1, GCD2, PRO3, KEX2, ELP4, FIT1, BUR6, NOP9, BMT6, PHO80, SPB1, UFO1, NAB2,
PEP4, TAF7, RPL16B, PFF1, DSS4, TOS1, TLG2, MBF1, HAP2, INH1, SRP40, PAU4, EMP46, CYK3, KCC4, RHO3, MER1, CCE1, RPL24B, OSH7, TUP1, SUT1, CKS1, GSC2, WHI3,
POL2, REH1, MEK1, YPT1, RPL20B, LAC1, VMA13, AGP3, ERG13, VPS3, DUS3, TYE7, SHR5, SHE10, RPL28, BEM3, HIR2, FAR8, HSF1, PRM9, TMN2, CHA1, SQT1, TOS3, MRPS35,
PAC2, SSO1, SCM3, COS7, PHO11, GAS2, HEM14, VNX1, TBS1, MAG1, SWC5, GTO3, SFI1, ARO80, YAP6, ZRT3, PAM16, MYO1, SNX41, LRE1, STB6, MRP10, CBP4, RMD5, ITR2,
PRP45, PET112, ASN2, GYP8, FCY22, MAF1, SHB17, SYP1, WSS1, RRP36, RPS22A, THO1, SNP1, MSB1, FAD1, CDA2, TFB4, AGE1, UBP7, POL32, MFA1, DLT1, CSR2, STR2, PDR18,
ABF2, POR1, CUE3, TRM13, MRI1, SCH9, IRC23, SEN2, FIR1, NDD1, LAS17, HTA2, EST2, AAC1, PAU16, ANT1, SAM37, SSK1, ZDS1, HIS2, PET100, SUR7, ICL2, YME2, RPS26B,
BIR1, STE3, ABM1, POP6, ORC6, HPA2, ADY4, KRE6, DUR3, FPS1, PCL1, PRP28, IMH1, RHB1, ATG29, RPL36A, PRM5, IRC6, HOF1, RGT1, TRR2, DIA4, AGX1, RAS1, DIN7,
GCN20, MSL5, EXO1, BDF1, SCW10, HSP12, CTF8, FTR1, HHF1, NUP85, RLI1, HSP60, UBP1, FMC1, CLB4, MDM36, MNN1, RNY1, BEM2, APM3, ERR3, SMT3, DAL7, MRPL15, SGF73,
QRI7, MTW1, TAD1, HXK1, CWH43, TRS23, LIN1, ADH4, RVB1, CBK1, MEP1, YMC2, ECM27, IPL1, CYB2, ICL1, CDC13, TY1B-MR1, FLX1, TEX1, CDC14, NAM8, AUR1, RGI1, HCH1,
YNK1, TAT2, TIR1, MYO4, MTF1, NSE1, CNA1, NQM1, MPC3, QDR3, MSH2, SWI6, ANS1, BDS1, ACA1, PUP3, VPS1, ATO2, TY1A-GR2, SCO2, RPL18A, PEX31, MSG5, RCK1, UPF3,
RCF2, RPS2, AIM10, SSA4, UFD2, MTC3, ADY2, SEC61, CCS1, RKR1, PRE1, DBF2, PAU13, TGS1, RPL41A, HMS1, TUS1, XDJ1, DIG2, BIO4, ARO4, SLG1, RGC1, TIF4631, SDS3,
PMU1, TSA1, RPA34, SPO12, FLR1, HBT1, NAT4, SCW4, SRB8, CCM1, CAT8, MAK32, GLT1, CHC1, PUF6, RPS25B, RPL4A, RPL18B, THO2, YPI1, LPD1, VPS25, PAU21, FBP1, RTS3,
DFG5, AMD2, HRI1, ARD1, DCV1, MRP20, MAD1, ESC8, FIS1, SCY1, YGP1, TAH11, RFA1, CCT4, REC104, IKI1, SEC3, PTC5, SPE3, SHH4, THI7, MCM21, EMP65, FRD1, PAD1,
NCA2, SFA1, RAD53, MBB1, APC9, SNT2, ATG15, TSR2, SED1, REC8, COY1, PEP1, MGA1, VPS36, YRF1-1, YCH1, SAS2, TOS4, ZRG8, RPL42A, TOM6, UGX2, BUD28, RPL40B, SPO75,
SCS7, URA7, GPI11, LEU5, YFH7, RPL39, RAT1, GLG1, TPO3, TMA64, AVT7, DCD1, BUR2, TAD2, ALD5, RPS24A, PAU10, OM45, SEC20, RNH1, DAN1, RPS30A, RPL34B, VMS1, SSB2,
FRA1, ASH1, MRPL10, LAM1, SOL4, RPL33A, RPS21A, CSF1, CPR6, GDA1, CUE2, SPP2, TEL1, PAI3, FRE2, ENO2, SEC2, VAM6, TIM44, VPS62, VBA5, SLM1, AVT2, SRX1, SRL1,
DOP1, BUL2, YCK3, CDC123, ROG3, COG1, MKC7, SRO9, DIM1, NOT5, MIH1, REC114, MCK1, ARP10, MET3, DUO1, PDC1, DYN1, ADE2, SNF6, PGD1, RAD18, GPI2, HEF3, CSN9,
NRG2, HIS6, RPH1, MSP1, SEG2, KIP2, RPL35A, ABZ1, SLT2, MET18, SSU72, ZIP2, DPL1, JEM1, YEN1, MFM1, BRE5, RPL41B, RPS5, ATG1, ERG25, DAL4, ECM18, RPP2B, BLS1,
MTL1, EFT1, FAA1, RPS9A, SFH5, SPO20, WTM2, YMR1, APQ12, DOT6, ISN1, FMP33, RPS8A, DIC1, FUI1, GSY2, EFM6, SWC3, PRX1, CDC9, TRK2, POP3, PPM2, PSY4, AEP2,
RPS27B, MLS1, GTT2, BUD20, CTR86, MYO5, HVG1, RTC2, GAT1, TRS31, RTN2, OSH3, GDB1, FYV6, VAC7, SIA1, IFM1, FRE7, CTK2, KXD1, SPT10, TAF9, RRG7, ICY1, PHO90,
TFG2, ACK1, CLN3, PMP1, MMS4, IRS4, UBP11, MOT1, IRC13, SRV2, UBR2, LAM5, RBG2, RRG1, YPP1, SPC29, LSC1, SET6, COS8, BDH2, PRM3, FYV8, LAM4, PTR3, BTN2,
TY1A-ML1, PMT1, KNH1, CLB5, PCL10, ILV3, IRC20, ECL1, GLC3, VPS72, ALY2, PEX8, SSA1, RPS3, GCD6, SCT1, EFM3, IES1, TDP1, RNA1, ERB1, GCR1, HHO1, LSM4, RIF2,
REB1, RDR1, URA10, MEC1, KIP3, YRB30, ADD37, SNU56, HOT1, MHF1, SIP4, RPS1B, BNA3, AAD14, EMP47, FOL2, KTI12, PAU19, SWC4, RPL35B, MSS51, PUB1, NIT1, SLM4, TAF8,
AIM22, APN2, AQY1, LAG2, RSC8, SIP3, PGI1, ARC15, FSH1, ENV9, NGL1, TCO89, IPT1, RXT2, CDC7, SFC1, IDP1, HIS4, PCL2, KRE28, PKH3, BOI1, GPH1, SES1, PSH1,
LAS1, PET130, HNT1, RPS15, RPB4, HXT10, MRPL4, GSY1, PTC1, CSE1, CDC60, MDM10, SEC4, ATP22, TDA10, FMP40, ATG17, ENV11, IMA3, KAP95, ASN1, TDA5, RPL24A, TMA19, RPL6B,
TIM23, SSH4, CHS3, SUN4, PTP3, SDP1, RPL25, IRC5, RPP1B, CPR1, RCO1, SWD2, BEM1, ESP1, MATALPHA2, AVO2, HOR7, SAM35, CLA4, YCS4, AGA1, CAN1, PFD1, ISF1, FUS1,
SSC1, RRP43, PEX21, NSE5, PML1, MSH6, NDE2, RPL10, CYT1, ATH1, SPL2, PSD2, RGA1, TY1A-ER2, PMD1, CLD1, EBP2, INP54, YTM1, RAD2, STO1, ARF2, MRP1, LYS20, VCX1,
DSN1, HXT1, YRF1-3, ATG3, ATE1, ISD11, SPT7, ORC2, SDH5, NUP42, SBA1, MSH1, TOP1, SNF2, VPS52, SNL1, USA1, RSN1, LSM6, MND2, SKO1, SUL1, SKG6, AVT4, ACF2,
SPH1, DAL1, HOC1, MNN5, TY1B-PR2, ORC3, IZH2, MDM35, RRT13, JHD2, TY1B-DR5, MEP3, SOR1, ESF2, HAP1, GCY1, UBX6, YJU2, CRP1, FKS1, RPS17B, RLM1, RPS6A, SPP382, RAD7,
YRA1, UBX2, PWP2, CBF2, NEO1, BDH1, TRS65, HIR3, PUT1, YHM2, SGS1, RPS11B, SPE2, ERV14, KAR3, ECM32, MSN4, MDH2, UBC13, RBG1, SPS19, FIG1, SNT1, ENA1, DAL81,
HOL1, MPC1, COS1, TEC1, ACF4, NOP58, HFM1, ERG11, GAL4, ENO1, SOF1, IMG2, HUL5, KIN82, CAM1, EMW1, CBF5, MPH2, ERR1, LOH1, RPO41, PDC5, OKP1, ARO8, UTP18,
MDV1, IRC18, PRP39, AFT1, ACT1, MMR1, QDR1, CLG1, RRP42, AIP1, TKL1, NUT2, CSI1, BNA1, CHD1, TPC1, YAP3, RTR1, PRM6, OSM1, ASF2, SEC21, CTS1, RSC1, RSM26,
SLD3, ERV15, HMG2, EAP1, PAU15, HPF1, RPL1A, SHU1, SKS1, PET127, ALK1, ROT1, PPT2, RPL37B, NOC4, YPS1, MXR2, DAM1, PRE6, ORM1, AXL1, TIS11, NTR2, ASM4, ECM33,
CUP9, CWP2, UIP4, YOR1, SLX1, HST4, LOC1, CHL4, THI2, NPR2, TEP1, FMP48, ICS2, MYO2, GRX1, UBC11, GPD2, AXL2, NOP8, RPS13, HXT11, AIM29, TCB1, CIS3, YPT10,
LYS9, HOP2, EUC1, THI80, NAS2, CTM1, FCP1, CSM1, MLH3, TFC3, DAL3, DBF4, ENT2, EFM4, URA4, SBH1, ATP15, CNN1, GCN2, REX3, CDH1, ATG36, RUB1, USE1, CAF120,
MED1, TY1B-ML1, RPT2, RAD34, RRP9, JSN1, AGE2, BUD9, CAR1, HYP2, PSF2, NUP133, SUB1, BSC1, KHA1, MTC6, CYC8, CCW14, MNT2, TGL5, CDC24, GRX7, FZO1, NOP53, NBP1,
GEF1, PGK1, LAP3, DAL80, HOS4, MRPS8, IME4, REV1, SEC8, COG4, PAU11, NUR1, RPL27A, RHO2, KAP122, TDA7, IPI1, TCD1, RAD50, MAS1, SPC42, CAF4, API2, DHH1, SMF1,
DPB11, GAP1, HEM15, TFC6, MAL31, NRG1, AYT1, RGS2, FRT2, RRP14, BRP1, AQY2, AAR2, SLK19, RPS26A, HMG1, GGC1, RNP1, RFU1, ECM23, EXG1, SMD3, SAP4, GYP1, SPG3,
NAM2, TAP42, YPS6, ASK10, HSP30, TGL4, YOS9, UBP9, GSH1, EMP24, GFA1, SAM2, SHY1, RPS25A, PEX17, CRF1, GSM1, EDC1, PRP31, FUR4, CBP1, DJP1, SHE9, SPT23, MGA2,
MRC1, APE1, VMA9, RIP1, BUD3, AHT1, DUR1, SLI15, BUD31, FLO11, TY4A-J, LUC7, INP2, FIP1, SPC19, ISC1, BUL1, BCY1, AIM34, ERG2, FLC1, ELA1, NGG1, IRC3, MRPL9,
PXA1, MNN2, APL5, ICS3, GAT2, MCM22, RPP2A, ALK2, PEP3, PAU3, PHO23, NPY1, RPL2A, SNU66, NRD1, KAP114, SAS3, PHO84, VAC14, MEI4, GPI13, MOT2, VMA3, HSL7, YEL1,
ATG31, TIP20, RAD17, VTC1, TRL1, YIP1, TBF1, HRD3, TDH3, PRP22, STF1, UTR4, RPC17, UBA1, SNF5, HEK2, RPL27B, RPS1A, DSE3, HO, SNF11, MRP51, BSC4, DCP2, SNA4,
HXT17, MLH1, CEX1, HXT14, BRL1, GIS3, YRF1-7, ARG4, LRO1, SCS2, DDI3, IES3, IZH3, SIS2, RRF1, COQ6, VPS71, DPH2, RQC1, MEP2, LPP1, MDG1, PRP18, APM2, GAT4,
RPL9B, YVC1, MMS1, BCH2, MAE1, URA2, FHN1, DIT2, STE4, NFI1, HPM1, SPC24, LCB5, BRR2, KGD2, RAD54, MKT1, GID7, COS12, NCP1, RTC5, ECM2, PAM1, MIC19, PEF1,
TFB1, DPH6, GIN4, TOR2, TY2A-OR2, GAS4, RPS7A, RPL22A, BUD17, WHI5, MUM2, FIG2, VFA1, RBS1, TPM2, VPS54, GIP1, PBY1, UBC8, PTI1, ATG9, VPS61, ATG26, CBC2, ESF1,
VPS8, MET17, RPL17A, PDR3, SMD2, DST1, ROG1, INA22, MSS1, HPC2, SNN1, TPO4, STE12, URA6, PAU22, SMC3, SUR1, PDR15, GIS4, YEH1, CSE2, RAD24, GYL1, GUT2, YHP1,
LAA1, LSB6, SDS23, KTR2, TY1B-DR3, PHD1, PTK2, TRE2, CPR8, TMA10, NCA3, ACS1, APA2, TAX4, TEN1, TCM62, ECT1, ABP140, RVS161, UTH1, SIF2, DMC1, NPA3, LIP2, TFC4,
IRC19, CPS1, IQG1, RFM1, CYS4, ATG41, BBC1, POR2, KIN2, MUM3, ATP25, SVP26, UBI4, NAF1, TRZ1, SUV3, PSY3, CMC4, CST26, YEF3, CDC21, NAG1, MSH5, CSM2, SPC72,
RNT1, PIR5, LCD1, NOP19, DAS1, PNG1, ARO9, TOD6, COQ3, YRR1, SSS1, FDH2, PRP6
